Gene set: Macrophage Function in Diabetes Mellitus Type 1
Species: Homo sapiens
Database: Enrichr library Elsevier Pathway Collection
Set type: genes taking part in a curated pathway
Resource: http://www.transgene.ru/disease-pathways/

Genes (29):
SRC IL12B ITGB2 NOS2 NFKBIA GSK3B ICAM2 CASP1 LCP2 SYK CARD8 IL1B FGR ICAM1 PYCARD RAC1 HCK TNF ITGAM ICAM4 LAT NLRP3 VAV1 PDPK1 CYBB
CEBPB AKT1 PTK2B CBL
